Organism: Mus musculus
Source: miEAA, miRTarBase mature

microRNAs (5):
- mmu-miR-362-3p
- mmu-miR-466i-3p
- mmu-miR-329-3p
- mmu-miR-466f-3p
- mmu-miR-335-3p

microRNA set: Rap2b
